# acoustic neuroma

Organism: Xenopus tropicalis
Source: Alliance of Genome Resources disease annotations
Evidence codes: IEA electronic annotation

A benign SCHWANNOMA of the eighth cranial nerve (VESTIBULOCOCHLEAR NERVE), mostly arising from the vestibular branch (VESTIBULAR NERVE) during the fifth or sixth decade of life. Clinical manifestations include HEARING LOSS; HEADACHE; VERTIGO; TINNITUS; and FACIAL PAIN. Bilateral acoustic neuromas are associated with NEUROFIBROMATOSIS 2. (From Adams et al., Principles of Neurology, 6th ed, p673)

Associated genes (11):
- artn (artemin): marker via orthology, IEA based on ARTN (Hsa)
- bdnf (brain-derived neurotrophic factor): marker via orthology, IEA based on BDNF (Hsa)
- cav1 (caveolin 1): marker via orthology, IEA based on CAV1 (Hsa)
- cdkn1a (cyclin-dependent kinase inhibitor 1A): marker via orthology, IEA based on CDKN1A (Hsa)
- ercc2 (excision repair cross-complementation group 2): implicated via orthology, IEA based on ERCC2 (Hsa)
- fgfr1 (fibroblast growth factor receptor 1): marker via orthology, IEA based on FGFR1 (Hsa)
- gdnf (glial cell derived neurotrophic factor): marker via orthology, IEA based on GDNF (Hsa)
- igf1 (insulin like growth factor 1): marker via orthology, IEA based on IGF1 (Hsa)
- nf2 (NF2, moesin-ezrin-radixin like (MERLIN) tumor suppressor): marker via orthology, IEA based on NF2 (Hsa)
- vegfa (vascular endothelial growth factor A): implicated via orthology, IEA based on VEGFA (Hsa)
- vegfb (vascular endothelial growth factor B): implicated via orthology, IEA based on VEGFA (Hsa)

Further genes annotated to more specific terms (1):
smarcb1

Identifier: DOID:12689
Synonyms: acoustic neurilemmoma; acoustic neurilemmomas; Acoustic Neurilemoma; acoustic neurilemomas; Acoustic Neurinoma; Acoustic Neurinomas
Parent terms: is a vestibulocochlear nerve disease; is a neurilemmoma; is a Otorhinolaryngologic Neoplasms
Child terms with annotated genes: vestibular schwannomatosis (4)
